# Inh L1 LAMP5 BMP2, allen brain

Organism: Homo sapiens
Source: Human Reference Atlas ASCT+B tables
Organ: allen brain
References: Bakken, Trygve E et al. 2021. “Comparative Cellular Analysis of Motor Cortex in Human, Marmoset and Mouse.” Nature 598 (7879): 111–19. https://doi.org/10.1038/s41586-021-03465-8.; https://doi.org/10.1038/s41586-021-03465-8

Gene markers (2):
COL5A2, FREM1

Located in: Primary motor cortex
